Organism: Rattus norvegicus
Source: Alliance of Genome Resources disease annotations
Further genes annotated only to more specific terms: 862
Evidence codes: IAGP association of genotype and phenotype; IDA direct assay; IEA electronic annotation; IEP expression pattern; IMP mutant phenotype

Associated genes (24):
- Aspa (aspartoacylase): implicated, IMP PMID:27026062; IMP (Aspa<em34Kyo>) PMID:27026062
- Atp2b3 (ATPase plasma membrane Ca2+ transporting 3): implicated, IAGP PMID:27013529
- Atrn (attractin): implicated, IAGP PMID:12379762; IAGP PMID:11209055
- Comt (catechol-O-methyltransferase): implicated, IMP PMID:12711835
- Cplx1 (complexin 1): implicated, IMP PMID:31875236
- Drd2 (dopamine receptor D2): implicated via orthology, IEA based on DRD2 (Hsa)
- Drd4 (dopamine receptor D4): implicated, IMP PMID:11967637 | implicated via orthology, IEA based on DRD4 (Hsa)
- Efnb3 (ephrin B3): implicated via orthology, IEA based on Efnb3 (Mmu)
- Gstm1 (glutathione S-transferase mu 1): implicated via orthology, IEA based on GSTM1 (Hsa)
- Gstm2 (glutathione S-transferase mu 2): implicated via orthology, IEA based on GSTM1 (Hsa)
- Gstp1 (glutathione S-transferase pi 1): implicated via orthology, IEA based on GSTP1 (Hsa)
- Hcn1 (hyperpolarization-activated cyclic nucleotide-gated potassium channel 1): implicated, IAGP PMID:25970616; IAGP (Hcn1<A354V>) PMID:25970616
- Htr1a (5-hydroxytryptamine receptor 1A): implicated, IMP PMID:20508280
- Htr1b (5-hydroxytryptamine receptor 1B): implicated, IDA PMID:17452372
- Jund (JunD proto-oncogene, AP-1 transcription factor subunit): marker, IEP PMID:17055656
- mt-Atp6 (ATP synthase 6, mitochondrial): implicated via orthology, IEA based on MT-ATP6 (Hsa)
- Nr4a1 (nuclear receptor subfamily 4, group A, member 1): implicated, IMP PMID:29530712; IMP (Nr4a1<m1Mcwi>) PMID:29530712
- Pde10a (phosphodiesterase 10A): implicated via orthology, IEA based on PDE10A (Hsa)
- Penk (proenkephalin): marker, IEP PMID:17224239
- Polg (DNA polymerase gamma, catalytic subunit): implicated via orthology, IEA based on POLG (Hsa)
- Prkar1b (protein kinase cAMP-dependent type I regulatory subunit beta): implicated, IMP PMID:33479380; IMP (Prkar1b<em2Tua>) PMID:33479380
- Ttpa (alpha tocopherol transfer protein): implicated via orthology, IEA based on TTPA (Hsa)
- Upb1 (beta-ureidopropionase 1): implicated via orthology, IEA based on UPB1 (Hsa)
- Wars2 (tryptophanyl tRNA synthetase 2 (mitochondrial)): implicated via orthology, IEA based on MSW1 (Sce)

Disease: movement disease
A brain disease that is characterized by a clinical syndrome of either hyperkinetic movement or hyperkinetic movement unrelated to weakness or spasticity.
Identifier: DOID:480
Synonyms: Dyskinesia Syndrome; dyskinesia syndromes; Etat Marbre; Movement Disorder; Movement Disorders; Movement Disorder Syndrome
Parent terms: is a central nervous system disease; is a brain disease
Child terms with annotated genes: guanidinoacetate methyltransferase deficiency (1); Parkinsonism (404); congenital mirror movement disorder (5); neurodevelopmental disorder with involuntary movements (1); choreatic disease (156); Stiff-Person syndrome (3); extrapyramidal and movement disease (4); Angelman syndrome (3); tic disorder (9); pantothenate kinase-associated neurodegeneration (7); multiple system atrophy (24); dystonia (72); progressive supranuclear palsy (8); Wilson disease (8); Dyskinesias (514)
